D-aspartate import across plasma membrane
Macaca mulatta, Gene Ontology annotations

The directed import of D-aspartate from the extracellular region across the plasma membrane and into the cytosol.

Identifier: GO:0070779
Synonyms: D-aspartate import into cell; D-aspartate uptake
Parent terms: is a D-aspartate transmembrane transport; is a amino acid import across plasma membrane
Aspect: biological process
Evidence codes: IBA biological aspect of ancestor; IEA electronic annotation

Genes annotated directly (3):
- SLC1A2 (solute carrier family 1 member 2): involved in, IEA
- SLC1A1 (solute carrier family 1 member 1): involved in, IEA
- SLC1A3 (solute carrier family 1 member 3): involved in, IBA; IEA
